DrugBank Drug Targets
Organism: Homo sapiens
Source: Harmonizome
Sets of proteins targeted by drugs by manual literature curation

SP-01A: HMGCR
N-[4-(3-BROMO-PHENYLAMINO)-QUINAZOLIN-6-YL]-ACRYLAMIDE: EGFR, SRC
Cordycepin Triphosphate: PAPOLA
  A purine ribonucleoside 5'-triphosphate that has formula C10H16N5O12P3. (Chemical Entities of Biological Interest Ontology, CHEBI_52316)
RU79072: SRC
Aplyronine A: ACTA1
Testolactone: CYP19A1
Willardiine: GRIA2
(2Z)-2-cyano-N-(3'-ethoxybiphenyl-4-yl)-3-hydroxybut-2-enamide: DHODH
Epoprostenol: P2RY12, PTGIR, PTGIS
CR002: PDGFD
Glisoxepide: KCNJ8
Dibenzofuran-4,6-Dicarboxylic Acid: TTR
(3S,5R,7R,8S,9S,10R)-7-(hydroxymethyl)-3-(4-methylphenyl)-1,6-dioxa-2-azaspiro[4.5]decane-8,9,10-triol: PYGM
5-iodotubercidin: CSNK1G2, HASPIN, MAPK3
  An organoiodine compound that has formula C11H13IN4O4. (Chemical Entities of Biological Interest Ontology, CHEBI_40167)
Dipivefrin: ACHE, ADRA1A, ADRA2A, ADRB2, BCHE
  The dipivalate ester of (+-)-epinephrine (racepinephrine). A pro-drug of epinephrine, the hydrochloride is used topically as eye drops to reduce intra-ocular pressure in the treatment of open-angle glaucoma or ocular hypertension. (Chemical Entities of Biological Interest Ontology, CHEBI_4646)
Bismuth Subsalicylate: ALB, TF
  A bismuth salt of salicylic acid. (Chemical Entities of Biological Interest Ontology, CHEBI_261649)
N-Heptylformamide: ADH1B
Ramelteon: MTNR1A, MTNR1B
ACP-104: CHRM1, DRD2, DRD3
Stearic acid: ALB, FABP3, PLA2G2D
  A C18 straight-chain saturated fatty acid component of many animal and vegetable lipids. As well as in the diet, it is used in hardening soaps, softening plastics and in making cosmetics, candles and plastics. (Chemical Entities of Biological Interest Ontology, CHEBI_28842)
Neostigmine: ACHE, BCHE
  A quaternary ammonium ion comprising an anilinium ion core having three methyl substituents on the aniline nitrogen, and a 3-[(dimethylcarbamoyl)oxy] substituent at position 3. It is a parasympathomimetic which acts as a reversible acetylcholinesterase inhibitor. (Chemical Entities of Biological Interest Ontology, CHEBI_7514)
Cromoglicic acid: KCNMA1, S100P
SU9516: CDK1, CDK5
CP-945598: CNR1
Sermorelin: GHRHR
Baclofen: GABBR1, GABBR2, SLC22A8
  A monocarboxylic acid that is butanoic acid substituted by an amino group at position 4 and a 4-chlorophenyl group at position 3. It acts as a central nervous system depressant, GABA agonist and muscle relaxant. (Chemical Entities of Biological Interest Ontology, CHEBI_2972)
Ambenonium: ACHE, BCHE
Thiorphan: MME
  A N-acyl-amino acid that has formula C12H15NO3S. (Chemical Entities of Biological Interest Ontology, CHEBI_9568)
Bb-3497: PDF
4r-Fluoro-N6-Ethanimidoyl-L-Lysine: NOS2
